Organism: Mus musculus
Source: TransmiR v3, ChIP-seq

Level 1: binding at a predicted promoter (206):
mmu-let-7b, mmu-let-7c-2, mmu-let-7e, mmu-mir-101c, mmu-mir-1191b, mmu-mir-1199, mmu-mir-12178, mmu-mir-12179, mmu-mir-12180, mmu-mir-12181, mmu-mir-12185, mmu-mir-12186, mmu-mir-12187, mmu-mir-12188, mmu-mir-12191, mmu-mir-12192, mmu-mir-12193, mmu-mir-12194, mmu-mir-12195, mmu-mir-12196, mmu-mir-12197, mmu-mir-12198, mmu-mir-12200, mmu-mir-12201, mmu-mir-12202,
mmu-mir-12204, mmu-mir-12206, mmu-mir-1231, mmu-mir-124-1, mmu-mir-124-3, mmu-mir-125a, mmu-mir-125b-2, mmu-mir-126b, mmu-mir-1271, mmu-mir-130a, mmu-mir-130c, mmu-mir-132, mmu-mir-133b, mmu-mir-135b, mmu-mir-137, mmu-mir-138-2, mmu-mir-139, mmu-mir-141, mmu-mir-142b, mmu-mir-144, mmu-mir-187, mmu-mir-1893, mmu-mir-1895, mmu-mir-1900, mmu-mir-1901,
mmu-mir-1903, mmu-mir-1905, mmu-mir-1907, mmu-mir-190b, mmu-mir-1932, mmu-mir-1941, mmu-mir-1945, mmu-mir-1946b, mmu-mir-1953, mmu-mir-195a, mmu-mir-1961, mmu-mir-1968, mmu-mir-196a-1, mmu-mir-196b, mmu-mir-1970b, mmu-mir-1970c, mmu-mir-200c, mmu-mir-203, mmu-mir-204, mmu-mir-206, mmu-mir-212, mmu-mir-219a-1, mmu-mir-219a-2, mmu-mir-21c, mmu-mir-224,
mmu-mir-3057, mmu-mir-3065, mmu-mir-3067, mmu-mir-3073b, mmu-mir-3074-2, mmu-mir-3078, mmu-mir-3079, mmu-mir-3080, mmu-mir-3083, mmu-mir-3083b, mmu-mir-3086, mmu-mir-3089, mmu-mir-3093, mmu-mir-3099, mmu-mir-3100, mmu-mir-3105, mmu-mir-3109, mmu-mir-335, mmu-mir-338, mmu-mir-3473c, mmu-mir-34b, mmu-mir-34c, mmu-mir-3547, mmu-mir-3962, mmu-mir-3965,
mmu-mir-3968, mmu-mir-451a, mmu-mir-452, mmu-mir-466j, mmu-mir-466k, mmu-mir-484, mmu-mir-496b, mmu-mir-497a, mmu-mir-497b, mmu-mir-504, mmu-mir-5103, mmu-mir-5104b, mmu-mir-5112, mmu-mir-5119, mmu-mir-5124a, mmu-mir-5126, mmu-mir-5129, mmu-mir-5135, mmu-mir-5136, mmu-mir-5615-1, mmu-mir-5620, mmu-mir-5627, mmu-mir-599, mmu-mir-6236, mmu-mir-6347,
mmu-mir-6352, mmu-mir-6361, mmu-mir-6367, mmu-mir-6376, mmu-mir-6381, mmu-mir-6386, mmu-mir-6390, mmu-mir-6396, mmu-mir-6397, mmu-mir-6401, mmu-mir-6405, mmu-mir-6406, mmu-mir-6538, mmu-mir-6546, mmu-mir-680-1, mmu-mir-680-3, mmu-mir-681, mmu-mir-684-2, mmu-mir-688, mmu-mir-6917, mmu-mir-6923, mmu-mir-6927, mmu-mir-695, mmu-mir-6950, mmu-mir-6963,
mmu-mir-6981, mmu-mir-6982, mmu-mir-6983, mmu-mir-6995, mmu-mir-7004, mmu-mir-7005, mmu-mir-7012, mmu-mir-7014, mmu-mir-7025, mmu-mir-7040, mmu-mir-7044, mmu-mir-7055, mmu-mir-7062, mmu-mir-7066, mmu-mir-7076, mmu-mir-7085, mmu-mir-7094-1, mmu-mir-7094-2, mmu-mir-7118, mmu-mir-713, mmu-mir-718, mmu-mir-7210, mmu-mir-7211, mmu-mir-7214, mmu-mir-7216,
mmu-mir-7220, mmu-mir-7226, mmu-mir-7233, mmu-mir-7240, mmu-mir-762, mmu-mir-7656, mmu-mir-7666, mmu-mir-7671, mmu-mir-7681, mmu-mir-7688, mmu-mir-7b, mmu-mir-804, mmu-mir-8091, mmu-mir-8095, mmu-mir-8096, mmu-mir-8099-1, mmu-mir-8105, mmu-mir-8109, mmu-mir-8111, mmu-mir-8113, mmu-mir-8115, mmu-mir-8120, mmu-mir-873a, mmu-mir-875, mmu-mir-876,
mmu-mir-9-1, mmu-mir-9-2, mmu-mir-9-3, mmu-mir-9718, mmu-mir-99b, mmu-mir-9b-1

Level 2: binding at a promoter supported by high-throughput data (539):
mmu-mir-6916, mmu-mir-6541, mmu-mir-3069, mmu-mir-1892, mmu-mir-339, mmu-mir-1947, mmu-mir-1894, mmu-mir-425, mmu-mir-6975, mmu-mir-378a, mmu-mir-6769b, mmu-mir-7036b, mmu-mir-30a, mmu-mir-546, mmu-mir-7675, mmu-mir-7236, mmu-mir-7231, mmu-mir-7064, mmu-mir-340, mmu-mir-7238, mmu-mir-8107, mmu-mir-193a, mmu-mir-6942, mmu-mir-6928, mmu-mir-6399,
mmu-mir-207, mmu-mir-697, mmu-mir-7016, mmu-mir-6967-1, mmu-mir-6539, mmu-mir-6418, mmu-mir-6896, mmu-mir-1950, mmu-mir-466q, mmu-mir-219b, mmu-mir-7658, mmu-mir-6931, mmu-mir-7073, mmu-mir-10a, mmu-mir-6953, mmu-mir-140, mmu-mir-7000, mmu-mir-6994, mmu-mir-24-1, mmu-mir-8112, mmu-mir-147, mmu-mir-301b, mmu-mir-7071, mmu-mir-677, mmu-mir-7670,
mmu-mir-6391, mmu-mir-150, mmu-mir-6986, mmu-mir-7049, mmu-mir-143, mmu-mir-7578, mmu-mir-8108, mmu-mir-6958, mmu-mir-1191a, mmu-mir-879, mmu-mir-7026, mmu-mir-6921, mmu-mir-709, mmu-mir-1962, mmu-mir-3472, mmu-mir-7009, mmu-mir-7069, mmu-mir-7682, mmu-mir-1964, mmu-mir-7651, mmu-mir-6955, mmu-mir-1949, mmu-mir-101a, mmu-mir-1967, mmu-mir-3971,
mmu-mir-6973a, mmu-mir-6939, mmu-mir-5106, mmu-mir-7046, mmu-mir-3058, mmu-mir-7067, mmu-mir-3084-1, mmu-mir-542, mmu-mir-1668, mmu-mir-7022, mmu-mir-155, mmu-mir-6968, mmu-mir-7683, mmu-mir-7058, mmu-mir-351, mmu-mir-5121, mmu-mir-5098, mmu-mir-1929, mmu-mir-6912, mmu-mir-6904, mmu-mir-6353, mmu-mir-7015, mmu-mir-1981, mmu-mir-7074, mmu-mir-33,
mmu-mir-6924, mmu-mir-652, mmu-mir-5122, mmu-mir-7038, mmu-mir-5131, mmu-mir-7219, mmu-mir-3960, mmu-mir-6936, mmu-mir-7037, mmu-mir-6400, mmu-mir-92b, mmu-mir-3088, mmu-mir-7030, mmu-mir-211, mmu-mir-350, mmu-mir-5615-2, mmu-mir-208b, mmu-mir-326, mmu-mir-1960, mmu-mir-6992, mmu-mir-6938, mmu-mir-7a-1, mmu-mir-8102, mmu-mir-3102, mmu-mir-7676-2,
mmu-mir-23b, mmu-mir-7003, mmu-mir-107, mmu-mir-6925, mmu-mir-7673, mmu-mir-7663, mmu-mir-10b, mmu-mir-7023, mmu-mir-21a, mmu-mir-7043, mmu-mir-701, mmu-mir-1249, mmu-mir-1957a, mmu-mir-3098, mmu-mir-3535, mmu-mir-1839, mmu-mir-8103, mmu-mir-331, mmu-mir-7006, mmu-mir-7057, mmu-mir-191, mmu-mir-9769, mmu-mir-7086, mmu-mir-20a, mmu-mir-6945,
mmu-mir-7079, mmu-mir-6910, mmu-mir-7665, mmu-mir-6980, mmu-mir-7052, mmu-mir-5623, mmu-mir-7678, mmu-mir-7648, mmu-mir-763, mmu-mir-8100, mmu-mir-8104, mmu-mir-705, mmu-mir-6959, mmu-mir-7089, mmu-mir-345, mmu-mir-152, mmu-mir-6965, mmu-mir-6922, mmu-mir-3101, mmu-mir-706, mmu-mir-8094, mmu-mir-6402, mmu-mir-15a, mmu-mir-1931, mmu-mir-1198,
mmu-mir-3068, mmu-mir-5116, mmu-mir-6949, mmu-mir-320, mmu-mir-6941, mmu-mir-181b-2, mmu-mir-6901, mmu-mir-7647, mmu-mir-3097, mmu-mir-532, mmu-mir-700, mmu-mir-6967-2, mmu-mir-6970, mmu-mir-719, mmu-mir-3076, mmu-mir-449a, mmu-mir-6979, mmu-mir-7065, mmu-mir-6905, mmu-mir-3569, mmu-mir-5107, mmu-mir-6932, mmu-mir-6345, mmu-mir-671, mmu-mir-5625,
mmu-mir-6991, mmu-mir-7018, mmu-mir-7007, mmu-mir-7048, mmu-mir-7674, mmu-mir-3620, mmu-mir-128-2, mmu-mir-702, mmu-mir-30c-2, mmu-mir-3113, mmu-mir-31, mmu-mir-28a, mmu-mir-7676-1, mmu-mir-7668, mmu-mir-6937, mmu-mir-93, mmu-mir-693, mmu-mir-6933, mmu-mir-6918, mmu-mir-6985, mmu-let-7a-1, mmu-mir-6961, mmu-mir-7035, mmu-mir-1948, mmu-mir-7092,
mmu-mir-3066, mmu-mir-5101, mmu-mir-5132, mmu-mir-185, mmu-mir-5616, mmu-mir-6984, mmu-mir-7672, mmu-mir-1306, mmu-mir-5709, mmu-mir-374b, mmu-mir-721, mmu-mir-7662, mmu-mir-5619, mmu-mir-6946, mmu-mir-219c, mmu-mir-7677, mmu-mir-486a, mmu-mir-6996, mmu-mir-146b, mmu-mir-707, mmu-mir-7033, mmu-mir-3473f, mmu-mir-6952, mmu-mir-5710, mmu-mir-126a,
mmu-mir-7059, mmu-mir-500, mmu-mir-7083, mmu-mir-7021, mmu-mir-8097, mmu-mir-101b, mmu-mir-5125, mmu-let-7f-1, mmu-mir-149, mmu-mir-449b, mmu-mir-6935, mmu-mir-7225, mmu-mir-6902, mmu-mir-6374, mmu-mir-5618, mmu-mir-872, mmu-mir-6926, mmu-mir-6900, mmu-mir-7090, mmu-mir-6919, mmu-mir-5624, mmu-mir-3061, mmu-mir-7050, mmu-mir-6999, mmu-mir-22,
mmu-mir-3112, mmu-mir-301a, mmu-mir-450b, mmu-mir-3062, mmu-mir-1956, mmu-mir-877, mmu-mir-7687, mmu-mir-7650, mmu-mir-186, mmu-mir-6371, mmu-mir-322, mmu-mir-130b, mmu-let-7g, mmu-mir-365-1, mmu-mir-1291, mmu-mir-6948, mmu-mir-181a-1, mmu-mir-761, mmu-mir-7042, mmu-mir-6920, mmu-mir-7011, mmu-mir-7117, mmu-mir-7001, mmu-mir-450a-1, mmu-mir-27b,
mmu-mir-3094, mmu-mir-324, mmu-mir-598, mmu-mir-8116, mmu-mir-744, mmu-mir-692-1, mmu-mir-1b, mmu-mir-7039, mmu-mir-7029, mmu-mir-342, mmu-mir-3075, mmu-mir-7655, mmu-mir-7063, mmu-mir-16-1, mmu-mir-6903, mmu-mir-5130, mmu-mir-5128, mmu-let-7i, mmu-mir-7669, mmu-mir-6971, mmu-mir-6989, mmu-mir-1951, mmu-mir-29b-1, mmu-mir-19a, mmu-mir-7051,
mmu-mir-6943, mmu-mir-3077, mmu-mir-421, mmu-mir-199a-1, mmu-mir-30c-1, mmu-mir-7060, mmu-mir-26a-1, mmu-mir-8090, mmu-mir-1934, mmu-mir-3064, mmu-mir-7019, mmu-mir-7659, mmu-mir-6934, mmu-mir-1190, mmu-mir-5123, mmu-mir-505, mmu-mir-3103, mmu-mir-1902, mmu-mir-29a, mmu-mir-2861, mmu-mir-5100, mmu-mir-142a, mmu-mir-6977, mmu-mir-7115, mmu-let-7d,
mmu-mir-7646, mmu-mir-7031, mmu-mir-5617, mmu-mir-6409, mmu-mir-7041, mmu-mir-6387, mmu-mir-7652, mmu-mir-3081, mmu-mir-23a, mmu-mir-7053, mmu-mir-3473d, mmu-mir-501, mmu-mir-6929, mmu-mir-17, mmu-mir-362, mmu-mir-7020, mmu-mir-491, mmu-mir-3082, mmu-mir-694, mmu-mir-6403, mmu-mir-1955, mmu-mir-6997, mmu-mir-6962, mmu-mir-7227, mmu-mir-3087,
mmu-mir-423, mmu-mir-664, mmu-mir-7008, mmu-mir-8114, mmu-mir-7664, mmu-mir-698, mmu-mir-128-1, mmu-mir-1936, mmu-mir-6537, mmu-mir-6930, mmu-mir-5046, mmu-mir-7054, mmu-mir-7032, mmu-mir-1192, mmu-mir-148a, mmu-mir-1958, mmu-mir-7002, mmu-mir-3572, mmu-mir-6940, mmu-mir-6899, mmu-mir-760, mmu-mir-188, mmu-mir-5621, mmu-mir-343, mmu-mir-7070,
mmu-mir-223, mmu-mir-7224, mmu-mir-7091, mmu-mir-3618, mmu-mir-7116, mmu-mir-6914, mmu-mir-6241, mmu-mir-7024, mmu-mir-27a, mmu-mir-6993, mmu-mir-151, mmu-mir-5134, mmu-mir-7034, mmu-mir-153, mmu-mir-1930, mmu-mir-7119, mmu-let-7f-2, mmu-mir-6359, mmu-mir-6957, mmu-mir-874, mmu-mir-26a-2, mmu-mir-193b, mmu-mir-26b, mmu-mir-8092, mmu-mir-29b-2,
mmu-mir-6951, mmu-mir-7061, mmu-mir-7068, mmu-mir-145a, mmu-mir-7045, mmu-mir-3091, mmu-mir-687, mmu-mir-106b, mmu-mir-29c, mmu-mir-8098, mmu-mir-3108, mmu-mir-30d, mmu-mir-7667, mmu-mir-24-2, mmu-mir-7654, mmu-mir-7653, mmu-mir-3474, mmu-mir-7080, mmu-mir-3473e, mmu-mir-1982, mmu-mir-8106, mmu-mir-6964, mmu-mir-7082, mmu-mir-6907, mmu-mir-103-1,
mmu-mir-146a, mmu-mir-6988, mmu-mir-503, mmu-mir-704, mmu-mir-672, mmu-mir-6335, mmu-mir-7036a, mmu-mir-678, mmu-mir-199a-2, mmu-mir-210, mmu-mir-7017, mmu-mir-32, mmu-mir-6990, mmu-mir-8101, mmu-mir-6987, mmu-mir-3967, mmu-mir-6913, mmu-mir-6898, mmu-mir-15b, mmu-mir-8118, mmu-mir-6966, mmu-mir-6960, mmu-mir-1943, mmu-mir-181a-2, mmu-mir-92a-1,
mmu-mir-7081, mmu-mir-7075, mmu-mir-103-2, mmu-mir-7212, mmu-mir-8119, mmu-mir-7237, mmu-mir-568, mmu-mir-7047, mmu-mir-181b-1, mmu-mir-16-2, mmu-mir-1898, mmu-mir-7027, mmu-mir-7077, mmu-mir-6516, mmu-mir-25, mmu-mir-6911, mmu-mir-7661, mmu-mir-7013, mmu-mir-1933, mmu-mir-1843b, mmu-mir-18a, mmu-mir-6908, mmu-mir-7235, mmu-mir-6407, mmu-mir-3060,
mmu-mir-6947, mmu-mir-6974, mmu-mir-3473g, mmu-mir-3092, mmu-mir-574, mmu-mir-1927, mmu-mir-1966, mmu-mir-8093, mmu-mir-7078, mmu-mir-330, mmu-mir-6954, mmu-mir-7084, mmu-mir-449c, mmu-mir-6976, mmu-mir-6915, mmu-mir-1843a, mmu-mir-6956, mmu-mir-1942, mmu-mir-7088, mmu-mir-3084-2, mmu-mir-19b-1, mmu-mir-3473a, mmu-mir-7087, mmu-mir-5133, mmu-mir-5622,
mmu-mir-450a-2, mmu-mir-28c, mmu-mir-214, mmu-mir-1938, mmu-mir-6998, mmu-mir-7028, mmu-mir-98, mmu-mir-30e, mmu-mir-5113, mmu-mir-686, mmu-mir-6897, mmu-mir-5114, mmu-mir-148b, mmu-mir-3095

Transcription factor: Runx1 (runt related transcription factor 1)
